Factor: ZBTB6 (zinc finger and BTB domain containing 6)
Species: Homo sapiens
Database: ChIP-Atlas target genes
Method: ChIP-seq peaks within 1 kb of the transcription start site, averaged over public experiments; at most 1,000 genes are listed

Genes ranked by mean peak score (1000):
ZNF419, KLHL12, ZDHHC1, ALCAM, SKIC2, NELFE, CCDC136, ISG20, RUFY1, PRELID2, ST7, MMACHC, CCDC163, TRDMT1, B3GALNT2, GOSR1, CRLF3, ARF3, MANSC1, RBCK1, TBX3, ZNF773, SESN3, TTC8, MIA3,
ZMYM5, ZNF48, GSTA4, PTPRF, YTHDF2, RAP2C, MFN2, SLC30A7, EXTL2, ZNF79, NOG, HSPE1-MOB4, HSPE1, HSPD1, CCS, CCDC87, ADIPOR1, MAN2A1, PISD, SERTM1, PHF21A, OTUD7B, HID1, SCN1B, RAB3C,
NUDT9, CELSR1, NRBP2, CYRIB, SYNM, BATF3, CLGN, UBE2D2, SF3A3, HIGD1A, KIFC1, OSTM1, MXD3, NCOR1, CEP120, DDX46, LZTS2, STON2, TLL2, ATAD2B, PYGB, ZNF609, MAFG, SLC41A1, ACTR6,
N4BP3, PSMA6, ATP23, LIN7B, ZNF583, ZDHHC17, RANBP9, FER, TANGO6, TNFSF9, CARS1, CAMK4, SREK1, CCDC89, ALKBH2, MRPL34, GGA1, APBB2, SPRY4, HGS, ARL16, PEX16, TRIM7, TCAF1, TSTD3P,
SLC22A4, STK26, HSPA4, SLC35C1, SP4, TBL2, DGKA, AGL, PLEKHG3, INPP5J, TMEM263, ZNF607, ZNF653, UNC5B, MAP4K1, EIF3K, RIPK2, ATP6AP2, TBCCD1, FBXW7, RPL27, ILRUN, ATXN1, VPS37D, CEP135,
FHIP1B, SECISBP2L, SNCB, EIF4E1B, ROPN1L, CCDC134, ARRDC3, FOXO6, STK3, RASEF, AHCYL2, MEA1, KLHDC3, RIOK1, CAGE1, METTL21A, DNASE2, FAM135A, RNF43, TDRKH, TM9SF4, STXBP6, EFCAB10, BEAN1, ZNF394,
CDIPT, TIMM44, RPS6KA5, DGLUCY, NOL3, IDI1, SAV1, PHOSPHO1, PABIR1, STEAP1, ADM, VPS16, PCED1A, RPS12, TOP6BL, ELL, AHCTF1, DRG1, TMEM33, GFRA2, CCDC9B, ACSS2, RTL8A, RLF, SLC25A21,
RFFL, PDE8A, BCKDK, ERCC6L, SLCO4C1, LRRC75B, H2BC13, H2AC13, TTC21B, GCNT1, TUFM, SH2B1, NPTXR, AS3MT, MAPK8IP3, SMIM11B, SMIM11, SLC39A14, TM2D3, NUDCD3, SASH1, OGA, ABL1, ANKRD34B, UCHL5,
RO60, YARS1, S100PBP, RABGAP1L, SRSF4, TEDC1, ZNF106, WFDC3, DNTTIP1, PTPRJ, EMC9, APPBP2, GFER, AMN1, DHX40, GXYLT1, PIK3R1, PIK3R3, ALDH1L1, PACS2, LGR4, BRF1, CDC20, ZNF75A, TIGD7,
ISL1, AQP11, FMN2, KXD1, NEURL4, RAB39A, CIROP, HINT1, ZNF768, PRKAA1, EEF2K, MED17, APC, CAVIN1, UBTF, ZNF691, FANCE, SCN4B, UBR5, LRWD1, ALKBH4, PSD3, RDH11, TBC1D22A, STX12,
TNFAIP8, TRAPPC8, AGA, FBXO7, CHD3, CDKN2A, WDR38, TBC1D30, PGS1, GMCL1, PFAS, FKBP5, MPP2, RNF144B, EXOC3L2, STAT2, SENP6, THOP1, ECT2, ABR, STX16, WDR11, AACS, PRELID3A, CFAP58,
KDR, RPLP0, BMP8B, KMT2A, WDR36, HOXD11, PAGR1, ELOVL4, MDM2, CYP2R1, PHYHD1, IFFO2, DNAJC10, H2AC4, SLC6A9, SMIM3, MAP3K6, WWOX, RTKN2, TBC1D12, OSBPL1A, MDN1, TMEM265, TMEM50B, PTCH1,
PRKCI, VPS72, ZNF227, SLC16A11, PTGER2, POLR1H, STIL, ALG10, ZDHHC24, ACTN3, GPR180, DCUN1D1, ATF7IP, TARBP2, MAP3K12, SLC35F6, APOBEC3F, RPS6KC1, RFWD3, TRAF4, DPP9, SLC35B1, ADGRL1, WDR7, SF3B5,
OSBPL6, ZNF331, ZNF703, RANBP2, TMEM198, RNMT, MIMS1, CHPF, TLCD1, NEK8, NDUFV1, ARHGAP6, GGN, SLC11A2, SLC22A23, KEAP1, PGAP4, ADRB1, RILP, EXOC2, RBX1, MZF1, SRGAP1, PRKRA, PJVK,
ZMYM2, NRP2, FANCM, DDX42, CCDC47, CFAP418, SURF2, SURF1, MED23, ARHGEF1, TRABD2B, GBA1, TIPIN, ZNF230, SAFB2, SAFB, MAPK14, DOCK8, LEF1, TMEM169, PECR, PA2G4, TMEM129, TACC3, ANKRD10,
NPAS1, PSD, ZNF226, SMC5, SERPINI1, PDCD10, MAN1B1, MLEC, NECAB3, RASSF6, S100A13, S100A1, KCTD12, ZNF558, PNKP, HLCS, EEF1A2, C18orf21, FRAT1, HACE1, PLD5, GPS2, LRRC73, CDIP1, TENM4,
SPPL3, KHDC4, IFNAR1, ALX1, SUPT16H, DUSP7, WARS2, COQ8B, IPO9, CDK19, KANSL3, ARID4A, AIFM1, ZSCAN12, FUT1, HAUS5, CHD4, FZD1, DNAJC2, ARF4, FKBP8, DORIP1, ABCB8, MB21D2, CTTNBP2,
IL6, PDCD5, TPI1, SLC35E4, HSPB1, PPP1R2, CCNO, ITSN1, CRYZL1, SLC39A8, NSMCE4A, GRHL3, DCAF1, IFT27, HPCAL4, TMEM144, MLKL, GBX1, ZSCAN26, ADORA2B, TUBA1A, AIFM2, ANKRD40, MRFAP1, METRN,
NEBL, XYLB, NPM1, MYH9, IPO4, EIF2AK4, CHD2, STRIP2, GPC6, SULT1A4, SULT1A3, SMARCA5, SHISA8, CREBL2, SLC19A2, TCP1, SPTLC2, MRPL18, GATAD2B, SWI5, MISP3, GOLGA2, MYG1, HIVEP3, CD276,
CATSPERG, HSDL2, PTPRU, ZNF891, ZNF10, VPS4B, SPPL2B, LSM7, ZFP69B, RELL1, PDX1, TMEM94, RPA2, ISM1, BAG6, ZNF487, LIPA, CEBPB, THAP10, R3HCC1L, LRRC49, DCP1B, XTBD1, TTC23L, VGLL2,
PPP1R16B, KDELR1, EPS8, GLTPD2, SSBP2, NEFL, SLC61A1, TMEM278, VIRMA, H2BC26, H2AC25, LRCH4, FBXO24, CALU, OTULIN, FRAT2, ZNF263, CCDC74A, PDE7A, FLT4, TRAPPC9, NDUFS7, CNPY2, GBE1, DUS2,
DDX28, ERCC6, TEN1, ACOX1, PREPL, CAMKMT, STARD10, SPAG9, PPP6R1, DGAT1, ZNF225, YWHAE, MAP7, ZNF346, DNAJC3, STN1, PCNA, MTHFD2, MCUB, STAU1, CCKBR, AGFG2, PARP1, RTL5, FAM227B,
DTWD1, PLPP3, CDK7, QTRT1, MGST3, TUBB4A, CDC42EP2, VPS26A, GRM2, ITGB3BP, EFCAB7, ABCG1, GAPVD1, SERPINB6, ITFG2, TOE1, SNRNP25, POLR3K, MUTYH, PPP6R2, CSF1, H2BC14, H2AC14, PHF13, EPB41L3,
VAPA, OSBPL7, INO80B, INAFM1, PUS10, PEX13, CCN1, MRPL17, FRMD5, PWP2, LOC102724159, HHIPL1, CCDC85C, WTIP, TENT5A, SLC35F4, SLC7A6, PLLP, PAFAH1B1, HOXB7, MRPS23, GGCT, SCAND1, AFTPH, CCDC77,
FBXL12, ZNF574, TMEM168, TRMT5, SLC38A6, LCA5, PCBD1, DDHD1, SMG8, RSRC1, CITED2, MLX, CSNK1G1, ZFP82, ATP10D, PPP4R3A, MRAP2, DPYSL3, PRDM6, ZMYM3, TMEM185B, CFAP90, TDP2, ACOT13, GPT2,
KBTBD8, SDAD1, CREB5, PAM, NDUFA2, IK, TUT1, MYO3A, FASTKD1, UBASH3B, NECAP2, IL13RA1, GGPS1, ARID4B, SLC39A9, FBXL18, ERH, BMPR1A, SACK1G, USP3, TTC23, TEX19, LRRC28, SDHC, S1PR2,
LLGL2, HDHD5, THOC6, HCFC1R1, OLA1, ATP5MC2, IDE, HERC5, DHRS13, ITGB8, IMPDH1, ADAM17, RCOR2, NOL4L, MRPL44, QRICH1, CPLX2, FNIP2, ZBTB24, ZBTB40, GDF11, PAXIP1, QRFPR, POLR2J3, GTPBP3,
EXD1, CHP1, TRIM2, SYBU, CLDN1, ZNF140, CYCS, ACOT12, PLEKHG2, MTCH1, RAB6A, PPFIA4, PEX39, TMEM102, KCNK3, UAP1L1, TLCD4-RWDD3, TLCD4, LSM10, NDST4, CRYBG1, WWTR1, RANBP17, BOD1L1, SPATS2,
SERGEF, HSCB, CHEK2, MAT2B, SLC16A2, SLC14A2, NOC4L, DDX51, TMEM101, ADAMTS9, EML1, CYTH1, LIG4, ABHD13, TAP2, HBS1L, ALG10B, LIN9, TMEM242, COPS4, MYPOP, FAM171A2, ZNF488, LYSMD2, CTDSP2,
TMTC3, FGFR1, CEP290, RABIF, FBXO46, BUB3, LRRC20, WNT7A, P3H2, HARS2, HARS1, PTGES3, WNT16, USP39, ZBTB42, TSC2, NTHL1, MAP3K5, CGB1, MYBL1, AP3M1, ADK, ZNF624, SMOC1, YY1AP1,
DCXR, DAP3, C19orf53, TRIM65, CYP4F11, SLC35F2, FBXL14, APOBEC3B, TLE3, NCDN, KIAA0319L, GLRX5, WDR87, SIPA1L3, FBXW11, COPB1, CKMT1B, ZNF699, ECH1, ZC3H18, ZNF284, GTF2H2C_2, GTF2H2, MIR3667HG, BRIP1,
SRRT, NUDT4, CENPF, STARD5, POLR3E, NONO, NCOA2, GPR137, DSTYK, RMI1, HNRNPK, ATP6AP1, COPS7A, CCT7, POLR2B, PLA2G4C, NOA1, WRAP53, TP53, NRARP, LETM1, ARK2N, RPRML, PAX6, CRIP3,
FIGNL1, TPK1, TPGS2, ZC3H12C, PLPBP, UBALD1, FHL1, NUCB2, MEGF11, CRNKL1, CFAP61, RMC1, RAB3B, SFXN2, ARL3, AMOTL1, TUBA1C, PHACTR4, DCP1A, TMEM201, RAB5B, SMIM10L1, PRH1-TAS2R14, MIGA1, EXOC6B,
NIPA1, CCNE1, RGS10, AURKAIP1, CCDC88C, NCK1, COX7A2, ZNF747, RBIS, MTHFR, MKRN2, DNAJB4, CLCN6, TEAD2, FBH1, DMKN, ANKRD16, TFAP2A, SPATA6, POLA1, TSLIG3B, NXPH3, EXOG, ZNF174, ZNF223,
KRABD3, TBC1D9, ECE1, PTCH2, PCSK1, EFHD1, DZIP1L, CDPF1, PCNT, CCDC107, C21orf58, TLX1, BDH2, MAN2C1, KMT2C, KHK, CASC3, NRDE2, CACHD1, SEMA6D, LIN7A, PRR7, RBFOX2, JMJD7-PLA2G4B, JMJD7,
JMJD1C, MAML3, BTBD8, ATG16L2, NUF2, KLHL20, LRRN2, IMPA2, ZNF12, POLE, H4C15, H4C14, SURF6, CNTNAP3, ZNF585A, SLC66A2, SMARCD2, SEC22B, MAP2K3, HDAC1, BPHL, SUSD4, PKD2L2, PIK3R4, ISL2,
ZNF704, SYMPK, FOXA3, EPRS1, PAXBP1, CDC23, SNAP29, PI4KA, FDXACB1, CFAP68, TMEM131, MSL2, CDS1, PPP1R3E, PPP1R12A, PIGL, PHLDB3, MFSD8, MDM4, TCF25, SOX5, CDCA7L, UBE2Q1, PRICKLE1, NDUFS3,
KLF2, KBTBD4, TBX2, RTN4, NECTIN1, AP1M1, RASGEF1B, ZBTB35, TPGS1, DGKK, MATR3, ZBTB4, RNF227, PIN4, MCL1, KIF15, KIAA1143, EBF2, PARPBP, NUP37, KCNK1, EFNB1, YAP1, CYP20A1, SNF8,
PEAK1, HMG20A, PRIMA1, YARS2, PDIA4, ZNF134, DIS3L2, ZDHHC4, SFSWAP, OTULINL, PHIP, ZNF687, TYMSOS, TYMS, SART3, MIF4GD, ISCU, DLX1, ZNF273, ZCCHC14, CCZ1B, TRIM68, SETD1B, PEX6, LTA4H,
GALNT11, CSPG4, CKMT1A, REPS1, M6PR, KLRG1, ZNF573, SLC25A33, ZNF565, ZNF146, LEMD3, TPR, ODR4, MCC, EMILIN2, MAD2L1BP, HMGB1, FLI1, RIMBP3C, RIMBP3B, NIP7, KIF5C, COG8, ZNF417, ST6GALNAC6
